Organism: Mus musculus
Source: miEAA, miRWalk Pathways mature

microRNAs (3):
mmu-miR-15a-5p, mmu-miR-34b-5p, mmu-miR-124-3p

microRNA set: WP175 Acetylcholine Synthesis
